Organism: Homo sapiens
Source: ChEA3 tissue library, all tissues
Content: genes co-expressed with the factor in samples of this tissue

Co-expressed genes (300):
LHX6 SVOP RP11-3B12.4 WSB1 TUBB3 TUBA1A TRMT10B ZNF714 NREP CYP3A43 AKAP5 ABCB7 GSTA4 DYNC1I2 CTC-527H23.1 RP11-583F2.1 FNBP1L FBXL2 TUBB2B CRMP1 NRXN3 MLLT11 NLGN3 INA CD200
C18orf32 FBXW10 ZNF382 ZNF793 AP006285.1 AP006285.2 GNG2 SSBP2 NR2C1 ZNF442 ATAT1 RABL2B TMEM213 GNG4 CATSPERG GDAP1L1 MAGEL2 SPACA6 PAAF1 AC110926.4 REEP1 PGAP1 HCAR1 C1orf167 RP11-648O15.1
POLI DRAXIN MAGED4B CACFD1 C2orf92 FAM153CP ACTG1P9 CTD-2553L13.7 LRRC36 MISFA ZNF774 CRYZL1 DLX1 CATSPER2P1 UPF3A CTC-281F24.3 CTD-2554C21.2 DLX2 RP11-386I23.1 RCN2 TCF23 RP11-508N12.3 BNIP3 FEZ1 NCMAP
BRD3 SIGLEC8 DNAJC18 ZNF626 RP5-1000K24.2 ITFG1 RTN1 DPYSL5 LINC02210 MAGEB10 KIR3DX1 KCTD19 CTD-2521M24.4 MAPK10 ZNF713 ZNF603P LYPD5 PCDHGA8 RP11-1016B18.1 FXYD6 PLAAT3 USHBP1 RP4-701O16.5 ZNF253 C2orf81
MTND4P30 KCNG4 LRRC49 RP11-613M5.1 KLHL7 BRD3OS DNAAF10 XIAP ABHD1 RUNX1T1 CSTL1 XKR5 RP11-266I3.1 CRPPA PDE1A MAP2 SLC26A8 RP11-1348G14.1 LYRM7 CXADR DZANK1 ATXN7L3B PCDHB2 KIAA1958 OLA1P3
CADM1 UBA52P6 AC012454.4 UBE2Q2P1 TMEM105 TMEM266 LL0XNC01-240C2.1 YWHAQP5 DOCK8-AS1 AC090498.1 RPLP0P2 PPP5D1P CTD-2542C24.2 POLN SLC60A2 AC129778.2 KB-1980E6.2 MARCHF6 RP11-33B1.1 ZNF385C ZNF430 ABI2 CABP4 SPAAR GRIK2
CCDC38 ELAVL4 ZBTB8B JPT1 TAGLN3 METTL17 RP11-44D5.1 RP11-111M22.2 SLC22A11 SCAI ZNF726 AC073551.1 RUFY3 TMEM169 NAP1L3 FAM221A PCDHA9 CDH18 AP4S1 SAG C12orf60 CEACAM22P RP11-347C12.3 RPAIN FER1L5
CSRNP3 ZNF738 INGX RAB18 ZNF8 DNAJC5B ZNF568 BLCAP AC244489.1 GTF2IRD2 PJA1 RP11-217O12.1 RP11-270M14.1 DCC AL365202.1 RPL21P135 MAGED1 PARP15 RP11-566K19.12 BCL2L14 SYT14 NOVA1 SVBP VWA7 FOXL2NB
LINC00674 RIC3 CFAP74 AC005281.1 KIF3A BMP3 DDX25 COX6B2 DYNLT2B LHFPL5 ACER1 ZNF43 HSD11B1L AC156455.2 ZNF785 OAZ2 AC074019.2 TCTN2 CBX5 SIGLEC11 CFAP97D1 MACROH2A2 ELOCP33 ATP1A4 GRK4
LIN7C IFIT6P KATNBL1 RP11-15G8.1 MOK ADRA1A RRAGB ODAPH DISP2 ZNF273 AC016712.1 RGPD5 C16orf95 RP1-296G17.3 TUBAP2 ZNF396 FZD3 DPYSL4 RP11-307A17.2 YWHAQ LEPROTL1 ZNF850 DEPDC4 ATP6V1G1 MTF2
TSPAN31 SRP9 ZNF556 MYCBPAP SMIM31 NOL4L ZNF677 ACTG1P11 ACTG1P2 CDKL5 ZBTB8A CHRNA7 ST8SIA2 RAB29 ASB18 FAXC RAD52 MIOX SRGAP3 ZNF347 NSG1 LRRC74B RSPRY1 SLC4A8 BRD10
HMGB1P8 SPDYE3 ZNF681 IRGQ PTBP2 ZNF397 ATP5F1EP2 DYDC1 PKD1L2 MORN3 TSPAN10 ASCC1 EFCAB11 PDE6A PRH1 TADA1 C12orf76 BMS1P1 NOL4 FAM229B AKAP6 TUBB2BP1 KIR2DL1 RHBG CASP2

Transcription factor: ZKSCAN7 (zinc finger with KRAB and SCAN domains 7)
